PDHK4
Homo sapiens, KEA3, NetworKIN library

Content: substrates predicted by NetworKIN

Predicted substrates (32):
- PCK1 (phosphoenolpyruvate carboxykinase 1)
- PCK2 (phosphoenolpyruvate carboxykinase 2, mitochondrial)
- THRB (thyroid hormone receptor beta)
- COX4I1 (cytochrome c oxidase subunit 4I1)
- SSRP1 (structure specific recognition protein 1)
- HNF4A (hepatocyte nuclear factor 4 alpha)
- SLC2A4 (solute carrier family 2 member 4)
- ESRRA (estrogen related receptor alpha)
- AKT1 (AKT serine/threonine kinase 1)
- PPARG (peroxisome proliferator activated receptor gamma)
- BCL7B (BAF chromatin remodeling complex subunit BCL7B)
- MTFR1 (mitochondrial fission regulator 1)
- CPT1A (carnitine palmitoyltransferase 1A)
- SIRT1 (sirtuin 1)
- PPARGC1A (PPARG coactivator 1 alpha)
- SPARCL1 (SPARC like 1)
- NR0B2 (nuclear receptor subfamily 0 group B member 2)
- PDHX (pyruvate dehydrogenase complex component X)
- BCKDHB (branched chain keto acid dehydrogenase E1 subunit beta)
- PNPLA2 (patatin like domain 2, triacylglycerol lipase)
- LIPE (lipase E, hormone sensitive type)
- ESRRG (estrogen related receptor gamma)
- PPARA (peroxisome proliferator activated receptor alpha)
- PRKAA2 (protein kinase AMP-activated catalytic subunit alpha 2)
- FOXO1 (forkhead box O1)
- PRKCD (protein kinase C delta)
- HMGCS2 (3-hydroxy-3-methylglutaryl-CoA synthase 2)
- MYOG (myogenin)
- PRKG2 (protein kinase cGMP-dependent 2)
- PDHA2 (pyruvate dehydrogenase E1 subunit alpha 2)
- MYOD1 (myogenic differentiation 1)
- PDHA1 (pyruvate dehydrogenase E1 subunit alpha 1)
